Gene set: Human adenovirus 2 pIIIa
Species: Homo sapiens
Database: Enrichr library Virus-Host PPI P-HIPSTer 2020
Set type: human proteins that interact, or are predicted to interact, with a virus or viral protein
Resource: http://phipster.org/

Genes (20):
- APP (amyloid beta precursor protein)
- ATM (ATM serine/threonine kinase)
- BAG3 (BAG cochaperone 3)
- BRCA1 (BRCA1 DNA repair associated)
- CTNNB1 (catenin beta 1)
- EP300 (EP300 lysine acetyltransferase)
- ESR1 (estrogen receptor 1)
- GRB2 (growth factor receptor bound protein 2)
- HSPA4 (heat shock protein family A (Hsp70) member 4)
- SFN (stratifin)
- SRC (SRC proto-oncogene, non-receptor tyrosine kinase)
- STAT1 (signal transducer and activator of transcription 1)
- STAT3 (signal transducer and activator of transcription 3)
- UBC (ubiquitin C)
- YWHAB (tyrosine 3-monooxygenase/tryptophan 5-monooxygenase activation protein beta)
- YWHAE (tyrosine 3-monooxygenase/tryptophan 5-monooxygenase activation protein epsilon)
- YWHAG (tyrosine 3-monooxygenase/tryptophan 5-monooxygenase activation protein gamma)
- YWHAH (tyrosine 3-monooxygenase/tryptophan 5-monooxygenase activation protein eta)
- YWHAQ (tyrosine 3-monooxygenase/tryptophan 5-monooxygenase activation protein theta)
- YWHAZ (tyrosine 3-monooxygenase/tryptophan 5-monooxygenase activation protein zeta)
